Organism: Homo sapiens
Source: ChEA3 tissue library, adipose
Content: genes co-expressed with the factor in samples of this tissue

Co-expressed genes (300):
PSMB1, PARL, PSMD4, RTRAF, PEF1, COPRS, PPCS, STX8, HSPB2, SVBP, TRAPPC3, HMGN3, MTFR1L, VMA22, TUSC2, TMEM230, PSMB4, THOC7, SAP18, ATP5PO, COPZ2, BRK1, BCAP31, COMMD7, MRPL16,
PSMG2, C2orf76, MGST2, SURF1, PSMD13, PFDN1, DNAJC8, LYRM9, POLR2G, ANAPC13, SOD1, UNC50, POLR3GL, EIF3K, METTL5, HARS2, GABARAPL2, PARK7, BLVRA, WDR83OS, GMPR2, COA5, GNG11, NEDD8, HINT2,
MYL12B, TOMM6, PFDN5, EAPP, MANBAL, SNAPIN, MRPL24, MOCS2, COMMD3, TMEM42, ATP6V0E1, ROM1, ISCU, TTC1, SAT2, VAMP5, RNF181, COMMD6, HEPN1, SUCLG1, ATP5MC2, FUNDC2, TMEM242, BCAS2, OCIAD1,
COX4I1, SKIC8, PPP1R7, CCDC107, RNF5, TPRG1L, NAA20, FAM32A, BLOC1S1, RBIS, MKKS, MGST1, PAIP1, NUDT5, DCTN6, POLR2K, NDUFA1, NDUFB4, VDAC3, MOAP1, ZNF691, ATP5MG, SBDS, PPIH, NENF,
MCEE, ANAPC16, MT-ND3, GTF3A, SEPHS1, SRP14, HPF1, CHMP5, CHMP2A, TOMM7, COX6C, RBX1, NR2C2AP, SDHD, ZNF32, PSMA1, CHCHD4, RP4-756H11.5, ZMYND12, HIKESHI, CYB5R1, LYSET, PSMC5, AK6, PIN4,
ATP5F1E, PSMC1, RP11-178C3.1, SKP1, S100A13, PSMB6, MTRES1, SARNP, TMEM14C, FUNDC1, UQCRB, SRP9, SMIM30, BTBD6, PCMT1, MTCP1, PSMA3, LMAN2L, LTAP1, TMEM254, PIGC, GLOD4, NGDN, FAH, SNX3,
UBL5, TMEM14B, NDUFB9, EIF2B1, PSMC3, SSU72, NDUFS4, MED10, IMMP2L, HDDC3, RP11-54D18.2, ABHD14B, EMC2, SNRNP27, ING4, FRG1, TMEM205, RPLP1P6, RAB9A, ACOT4, OSCP1, MRPL20, AC110615.1, PRKAG1, MSRB2,
UBE2E3, TIMM10, SERPINB6, GPN3, KLHDC3, ATP5F1C, PITHD1, ATP5PF, TRMT112, SUPT4H1, RP9, CCDC12, ITGAE, TMEM218, LSM6, SLC66A3, PEX2, IDH3B, DAD1, ATRAID, UQCC6, CCDC178, EIF4EBP3, SUMO1, TMEM126B,
KBTBD3, GNPAT, IFT52, PET100, EMC3, TBCA, TMEM9, MTIF3, ZBED11, EIF2D, MRPL40, ELMOD3, CYSTM1, LAMTOR4, NDUFA5, RPS20, SLC25A28, DAP3, COX7A1, RAB4A, UBXN1, SAYSD1, LGALS3, LAMTOR1, HMCES,
PLPBP, MTERF2, YIPF1, PON2, COPS5, POLR2C, RIDA, AMZ2, SRI, NDUFA8, ASPRV1, NEIL2, CNPPD1, PYM1, UFC1, PIP4P1, PMVK, LSM3, PHYH, NDUFS5, BTF3, ATP6V1E1, MTARC2, PYURF, ZSCAN16,
LAMTOR5, CUEDC2, MRPL33, EID2, PSMA2, TMEM126A, IFT43, SPCS2, ETFRF1, RWDD1, HIBADH, NAXD, ARLN, SF3B6, PIR, MEAF6, TSPAN3, ACAA1, COXFA4, FN3KRP, DORIP1, C19orf18, VPS29, NDUFS3, ZFAND2B,
BORCS7, NDUFB3, RBP7, ERH, ZFYVE19, INPP5K, ZNF706, ANXA7, NFU1, QDPR, EDF1, COX7A2L, POMP, PJA1, PDRG1, SMIM19, MRPL27, CDC26, KRCC1, MRFAP1L1, RPL36AL, RPA2, SMIM7, TSN, SELENOW

Transcription factor: BRF2 (BRF2 general transcription factor IIIB subunit)
